Organism: Homo sapiens
Source: Enrichr library ARCHS4 Kinases Coexp
Set type: genes whose expression correlates most with the named gene across public RNA-seq samples
Resource: http://amp.pharm.mssm.edu/archs4

Genes (299):
ABCA7, ABHD17A, ABTB1, ACIN1, ADAM8, AKT1S1, AKT2, ANAPC2, ANKRD52, AP5B1, ARAP1, ARFGAP1, ARHGAP27, ARHGAP4, ARHGAP45, ARHGDIA, ARHGEF1, ARHGEF18, ARHGEF2, ARRB2, ARRDC2, ATG2A, ATN1, ATP13A1, ATP2A3,
ATXN2L, ATXN7L3, AXIN1, BAG6, BAZ2A, BCL9L, BOP1, BTBD2, CABIN1, CACTIN, CAMTA2, CAPN15, CARM1, CCDC88B, CENPB, CHERP, CIC, CIZ1, CLASRP, CLCN7, CLUH, CNOT3, CPSF1, CPSF7, CRTC2,
CSK, CSNK1D, CSNK1G2, CTDNEP1, CTDSP1, CXXC1, DAZAP1, DCAF15, DENND4B, DGKZ, DHX34, DNM2, DOT1L, DUS1L, DVL1, EDC4, EEF2, EFHD2, EHBP1L1, EML3, ENGASE, EPN1, ERF, ESRRA, FAM193B,
FAM53B, FAM78A, FASTK, FBRS, FBRSL1, FBXL19, FBXL6, FHIP2B, FHOD1, FLII, FMNL1, FOXO4, FURIN, FZR1, GAK, GATAD2A, GGA3, GIGYF1, GMIP, GNAI2, GNB2, GRINA, GRK2, GRK6, GSK3A,
GTPBP1, GTPBP6, H1-10, HCFC1, HDAC10, HDAC7, HIRA, HNRNPL, HNRNPUL1, IMPDH1, INO80E, INPPL1, INTS1, IQSEC1, IRF2BP1, KDM2A, KDM4B, KDM5C, KDM6B, KHSRP, KLF13, KLF16, KLHL17, KMT2B, KMT2D,
KRI1, LDB1, LEMD2, LENG8, LMF2, LRCH4, LRP10, MAFK, MAN2A2, MAP2K2, MAP3K11, MAP7D1, MAPK8IP3, MAPKAPK2, MARK2, MAU2, MAZ, MBD3, MBD6, MED15, MED25, MEF2D, MINK1, MKNK2, MLLT6,
MOGS, MTA1, MYO9B, NACC1, NADK, NBEAL2, NCOR2, NDOR1, NELFB, NEURL4, NOP53, NUP210, OGFR, PACS1, PBX2, PCNX3, PGGHG, PIEZO1, PITPNM1, PKD1P1, PKN1, PLEKHM2, PNPLA6, POLG, POLRMT,
POM121, PPP1R12C, PPP1R9B, PPP6R1, PRKACA, PRKCSH, PRKD2, PRMT2IP, PRPF19, PRR12, PRR14, PRRC2A, PTBP1, PTGES2, PTPN23, PXN, R3HDM4, RAB35, RAB43, RABL6, RAPGEF1, RARA, RAVER1, RBM38, RELA,
REPIN1, REXO1, RHOT2, RNF166, RNF31, RNF44, RNPEPL1, RP11-958N24.1, RPL28, RPS6KA4, RPTOR, RXRA, RXRB, SART1, SBF1, SBNO2, SCAF1, SCRIB, SDF4, SELENOO, SELPLG, SENP3, SEPTIN9, SETD1A, SETD1B,
SF1, SF3A2, SH2B1, SH3BP1, SH3BP5L, SH3GLB2, SIN3B, SIPA1, SKI, SLC12A9, SLC2A4RG, SNRNP70, SRCAP, SRF, SRRM2, STAT6, STK11, STK40, STRN4, SUN2, SYMPK, SZRD1, TAF1C, TAOK2, TBC1D10B,
TCIRG1, TEPSIN, TFE3, TGFB1, TLE5, TMC6, TMEM250, TMEM259, TNK2, TNRC18, TRABD, TRAPPC14, TRIM28, TSC22D4, TUBGCP6, TYK2, U2AF2, UBALD1, UBALD2, UBE2M, UBTF, UBXN6, ULK1, UPF1, USF2,
USP19, VASP, WAS, WASH2P, WDR81, WDTC1, WIZ, XAB2, XPO6, YPEL3, ZBTB7B, ZC3H7B, ZDHHC18, ZDHHC8, ZMIZ2, ZNF276, ZNF316, ZNF512B, ZNF592, ZNF598, ZNF710, ZNF777, ZNF787, ZYX

Gene set: MAP2K7 human kinase ARCHS4 coexpression
